Phenotype: abnormal pancreatic somatostatin secretion
Species: Mus musculus
Database: Mouse Genome Informatics, Mammalian Phenotype annotations of single-gene genotypes
Description: anomaly in the production or release from pancreatic delta cells of a 14 amino acid peptide that inhibits growth hormone release and is found in the central and peripheral nervous systems, the gut, and other organs
Identifier: MP:0008953
Parent terms: is a abnormal pancreatic delta cell physiology; is a abnormal endocrine pancreas secretion

Genes whose perturbation gives this phenotype (3):
- Pcsk2 (proprotein convertase subtilisin/kexin type 2): Pcsk2<tm1Dfs>/Pcsk2<tm1Dfs> PMID:9192619
- Cadps2 (Ca2+-dependent activator protein for secretion 2): Cadps2<tm1Bros>/Cadps2<tm1Bros> PMID:18177725
- Ffar4 (free fatty acid receptor 4): Ffar4<tm1.1Mbj>/Ffar4<tm1.1Mbj> PMID:24663807
